Organism: Mus musculus
Source: miEAA, GO Annotations indirect mature

microRNAs (9):
mmu-miR-185-5p, mmu-miR-324-3p, mmu-miR-200a-3p, mmu-miR-124-3p, mmu-miR-690, mmu-miR-9-5p, mmu-miR-203-5p, mmu-miR-434-3p, mmu-miR-680

microRNA set: regulation of centromeric sister chromatid cohesion (GO:0070602)
